Organism: Homo sapiens
Source: Harmonizome dataset DisGeNET Gene-Phenotype Associations
Set type: phenotype
Association: gene-phenotype associations curated from genetic association studies
Measurement: genetic association by data aggregation from genome-wide association and other genetic association studies

Genes (24):
ACE, ACE2, ADRA1A, AGT, AGTR1, AXIN2, CTNNB1, DSTN, FIS1, GATA4, HAND2, MFN2, NFE2L2, NOS1, NPPA, NPPB, OPA1, ROCK2, SLC9A1, SMAD2, SMAD3, TBX20, TCF7L2, TGFB1

Set: Ventricular Remodeling
disease cluster belonging to disease group cardiovascular (Genetic Association Database)
Link: https://www.disgenet.org/browser/0/1/0/C0600519
